Organism: Homo sapiens
Source: Alliance of Genome Resources disease annotations
Evidence codes: IAGP association of genotype and phenotype

Associated genes (1):
- STAG2 (STAG2 cohesin complex component): implicated, IAGP

Disease: Holoprosencephaly 13, X-linked
A holoprosencephaly characterized by midline developmental defects that mainly affect the brain and craniofacial structure that has material basis in heterozygous mutation in the STAG2 gene on chromosome Xq25.
Identifier: DOID:0060954
Synonyms: Holoprosencephaly 13; HPE13
Parent terms: is a X-linked dominant disease; is a X-linked recessive disease; is a holoprosencephaly
